# ovarian biphasic or triphasic teratoma

Organism: Homo sapiens
Source: Harmonizome dataset DISEASES Text-mining Gene-Disease Association Evidence Scores
Set type: disease
Association: gene-disease associations from automated text-mining of biomedical literature
Measurement: association by text-mining

Genes (22):
SLAMF6, NECTIN2, CD226, FANCD2, ENO2, MLANA, CD276, NKX2-1, TG, KRT20, B3GAT1, GFAP, KRT7, SYP, GAST, PRL, AFP, CD34, CALCA, ALPG, ALPP, ALPL
